Organism: Homo sapiens
Source: DisGeNET, curated associations
Class: Mental or Behavioral Dysfunction

Associated genes (99):
- BIN1 (bridging integrator 1): score 0.40; CTD; 1 papers
- APOE (apolipoprotein E): score 0.40; CTD; 9 papers
- APP (amyloid beta precursor protein): score 0.40; CTD; 35 papers
- BCHE (butyrylcholinesterase): score 0.40; CTD; 1 papers
- CD33 (CD33 molecule): score 0.40; CTD; 2 papers
- CLU (clusterin): score 0.40; CTD; 3 papers
- ACE (angiotensin I converting enzyme): score 0.40; CTD; 5 papers
- IDE (insulin degrading enzyme): score 0.40; CTD; 1 papers
- MAPT (microtubule associated protein tau): score 0.40; CTD; 7 papers
- MTHFR (methylenetetrahydrofolate reductase): score 0.40; CTD; 1 papers
- PSEN1 (presenilin 1): score 0.40; CTD; 13 papers
- PICALM (phosphatidylinositol binding clathrin assembly protein): score 0.40; CTD; 2 papers
- ABCA7 (ATP binding cassette subfamily A member 7): score 0.40; CTD; 2 papers
- TOMM40 (translocase of outer mitochondrial membrane 40): score 0.40; CTD; 4 papers
- TREM2 (triggering receptor expressed on myeloid cells 2): score 0.40; CTD; 2 papers
- BACE1 (beta-secretase 1): score 0.39; CTD; 1 papers
- PPARG (peroxisome proliferator activated receptor gamma): score 0.38; CTD; 3 papers
- PSEN2 (presenilin 2): score 0.38; CTD; 3 papers
- A2M (alpha-2-macroglobulin): score 0.37; CTD; 3 papers
- BDNF (brain derived neurotrophic factor): score 0.37; CTD; 1 papers
- CST3 (cystatin C): score 0.37; CTD; 2 papers
- EPHA1 (EPH receptor A1): score 0.37; CTD; 2 papers
- CR1 (complement C3b/C4b receptor 1 (Knops blood group)): score 0.35; CTD; 2 papers
- NOS3 (nitric oxide synthase 3): score 0.35; CTD; 2 papers
- TNF (tumor necrosis factor): score 0.35; CTD; 1 papers
- PCDH11X (protocadherin 11 X-linked): score 0.35; CTD; 1 papers
- CYP46A1 (cytochrome P450 family 46 subfamily A member 1): score 0.34; CTD; 1 papers
- APOC1 (apolipoprotein C1): score 0.33; CTD; 2 papers
- IGF1 (insulin like growth factor 1): score 0.33; CTD; 1 papers
- PLAU (plasminogen activator, urokinase): score 0.33; CTD; 0 papers
- NECTIN2 (nectin cell adhesion molecule 2): score 0.33; CTD; 3 papers
- TFAM (transcription factor A, mitochondrial): score 0.33; CTD; 1 papers
- CD2AP (CD2 associated protein): score 0.33; CTD; 3 papers
- ACHE (acetylcholinesterase (Yt blood group)): score 0.32; CTD; 2 papers
- ADAM10 (ADAM metallopeptidase domain 10): score 0.32; CTD; 1 papers
- ESR1 (estrogen receptor 1): score 0.32; CTD; 1 papers
- GSK3B (glycogen synthase kinase 3 beta): score 0.32; CTD; 2 papers
- IL1B (interleukin 1 beta): score 0.32; CTD; 1 papers
- CHRNA7 (cholinergic receptor nicotinic alpha 7 subunit): score 0.31; CTD; 1 papers
- DHCR24 (24-dehydrocholesterol reductase): score 0.31; CTD; 1 papers
- HLA-DRB5 (major histocompatibility complex, class II, DR beta 5): score 0.31; CTD; 1 papers
- INPP5D (inositol polyphosphate-5-phosphatase D): score 0.31; CTD; 1 papers
- PLCG2 (phospholipase C gamma 2): score 0.31; CTD; 1 papers
- PRNP (prion protein (Kanno blood group)): score 0.31; CTD; 1 papers
- RELN (reelin): score 0.31; CTD; 1 papers
- SOD2 (superoxide dismutase 2): score 0.31; CTD; 1 papers
- TF (transferrin): score 0.31; CTD; 2 papers
- VSNL1 (visinin like 1): score 0.31; CTD; 1 papers
- ARC (activity regulated cytoskeleton associated protein): score 0.31; CTD; 1 papers
- NCSTN (nicastrin): score 0.31; CTD; 1 papers
- MS4A4A (membrane spanning 4-domains A4A): score 0.31; CTD; 1 papers
- IQCK (IQ motif containing K): score 0.31; CTD; 1 papers
- AMFR (autocrine motility factor receptor): score 0.30; CTD; 1 papers
- ATP5F1A (ATP synthase F1 subunit alpha): score 0.30; CTD; 1 papers
- BAX (BCL2 associated X, apoptosis regulator): score 0.30; CTD; 1 papers
- BCL2 (BCL2 apoptosis regulator): score 0.30; CTD; 1 papers
- CALM1 (calmodulin 1): score 0.30; CTD; 1 papers
- CASP3 (caspase 3): score 0.30; CTD; 1 papers
- CHRNB2 (cholinergic receptor nicotinic beta 2 subunit): score 0.30; CTD; 1 papers
- TPP1 (tripeptidyl peptidase 1): score 0.30; CTD; 1 papers
- CRH (corticotropin releasing hormone): score 0.30; CTD; 1 papers
- CYP2D6 (cytochrome P450 family 2 subfamily D member 6 (gene/pseudogene)): score 0.30; CTD; 1 papers
- DPYSL2 (dihydropyrimidinase like 2): score 0.30; CTD; 1 papers
- EIF2S1 (eukaryotic translation initiation factor 2 subunit alpha): score 0.30; CTD; 1 papers
- ENO1 (enolase 1): score 0.30; CTD; 1 papers
- F2 (coagulation factor II, thrombin): score 0.30; CTD; 1 papers
- HFE (homeostatic iron regulator): score 0.30; CTD; 2 papers
- HMOX1 (heme oxygenase 1): score 0.30; CTD; 1 papers
- IGF1R (insulin like growth factor 1 receptor): score 0.30; CTD; 1 papers
- IGF2 (insulin like growth factor 2): score 0.30; CTD; 1 papers
- IGF2R (insulin like growth factor 2 receptor): score 0.30; CTD; 1 papers
- INS (insulin): score 0.30; CTD; 2 papers
- INSR (insulin receptor): score 0.30; CTD; 1 papers
- LEP (leptin): score 0.30; CTD; 1 papers
- MAOB (monoamine oxidase B): score 0.30; CTD; 2 papers
- MPO (myeloperoxidase): score 0.30; CTD; 1 papers
- NPY (neuropeptide Y): score 0.30; CTD; 1 papers
- PYY (peptide YY): score 0.30; CTD; 1 papers
- SLC2A4 (solute carrier family 2 member 4): score 0.30; CTD; 1 papers
- TPI1 (triosephosphate isomerase 1): score 0.30; CTD; 1 papers
- VEGFA (vascular endothelial growth factor A): score 0.30; CTD; 1 papers
- SLC30A4 (solute carrier family 30 member 4): score 0.30; CTD; 1 papers
- ADAMTS1 (ADAM metallopeptidase with thrombospondin type 1 motif 1): score 0.30; CTD; 1 papers
- PGRMC1 (progesterone receptor membrane component 1): score 0.30; CTD; 1 papers
- GAPDHS (glyceraldehyde-3-phosphate dehydrogenase, spermatogenic): score 0.30; CTD; 1 papers
- ABI3 (ABI family member 3): score 0.30; CTD; 1 papers
- WWOX (WW domain containing oxidoreductase): score 0.30; CTD; 1 papers
- SLC30A6 (solute carrier family 30 member 6): score 0.30; CTD; 1 papers
- CASS4 (Cas scaffold protein family member 4): score 0.30; CTD; 1 papers
- MIR100 (microRNA 100): score 0.30; CTD; 1 papers
- MIR146A (microRNA 146a): score 0.30; CTD; 2 papers
- MIR296 (microRNA 296): score 0.30; CTD; 1 papers
- MIR375 (microRNA 375): score 0.30; CTD; 1 papers
- MIR505 (microRNA 505): score 0.30; CTD; 1 papers
- MIR766 (microRNA 766): score 0.30; CTD; 1 papers
- MIR708 (microRNA 708): score 0.30; CTD; 1 papers
- SNAR-I (small NF90 (ILF3) associated RNA I): score 0.30; CTD; 1 papers
- MIR3622B (microRNA 3622b): score 0.30; CTD; 1 papers
- MIR4467 (microRNA 4467): score 0.30; CTD; 1 papers

Disease: Alzheimer Disease, Late Onset
UMLS: C0494463
